Organism: Homo sapiens
Source: Enrichr library GeDiPNet 2023
Set type: genes associated with a disease
Resource: http://gedipnet.bicnirrh.res.in/

Genes (176):
ADNP, AHI1, AKT3, ALMS1, ALX3, ALX4, ARL6, ARMC8, B9D1, B9D2, BBS1, BBS10, BBS12, BBS2, BBS4, BBS5, BBS7, BBS9, BHLHA9, BMP4, C2CD3, CC2D2A, CCND2, CD96, CDCA7,
CENPF, CEP120, CEP164, CEP19, CEP290, CEP41, CEP55, CHN1, CIBAR1, CILK1, CKAP2L, COL25A1, CPLANE1, CRB2, CREBBP, CRMP1, CSPP1, CTU2, DACT1, DDX59, DYNC2H1, DYNC2I1, DYNC2I2, DYNC2LI1, DYNLT2B,
EBP, EFTUD2, EP300, EVC, EVC2, FBLN1, FGF10, FGFR1, FGFR2, FGFR3, FRAS1, FREM2, GATA6, GDF5, GJA1, GLI1, GLI2, GLI3, GPC3, GPC4, GRIP1, HESX1, HNRNPK, HOXA13, HOXD13,
HYLS1, IFT140, IFT172, IFT27, IFT43, IFT52, IFT54, IFT57, IFT74, IFT80, IFT81, IFT88, INPP5E, INTU, IQCE, KIAA0586, KIAA0753, KIAA0825, KIF3A, KIF7, LBR, LETM1, LHX4, LMBR1, LRP4,
LZTFL1, MAFB, MBTPS2, MEGF8, MIPOL1, MKKS, MKS1, NCAPG2, NEK1, NELFA, NKX2-5, NKX2-6, NPHP3, NSD2, OFD1, OTX2, PDE6D, PHF8, PIGX, PIK3CA, PIK3R2, PITX1, PNPLA6, PORCN, POU1F1,
PROM1, PROP1, PTCH1, PTCH2, PTEN, PUF60, RAB23, RBM10, RPGRIP1, RPGRIP1L, SALL1, SALL4, SC5D, SHH, SMO, SMOC1, SPINT2, STAG2, SUFU, TBX1, TBX22, TBX3, TBX5, TCTN2, TCTN3,
TFAP2A, TFAP2B, TMEM107, TMEM138, TMEM216, TMEM231, TMEM237, TMEM67, TRAPPC3, TRIM32, TSLIG3C, TTC21B, TTC8, TULP1, TWIST1, TXNDC15, UBE3B, UQCC2, USP9X, WDPCP, WDR35, WNT10B, WNT7A, ZDHHC24, ZNF141,
ZSWIM6

Gene set: Polydactyly
